CEFOTAXIME SODIUM SALT
Homo sapiens, Enrichr library DSigDB

Set type: genes related to a drug: targets, kinase assay hits, perturbation signatures and literature links
Resource: http://tanlab.ucdenver.edu/DSigDB/DSigDBv1.0/

Genes (21):
CHRM5, DNMT1, APEX1, KDM4A, POLK, CTDSP1, UHRF1, PSIP1, CASP6, MPHOSPH8, PRMT1, CHRM4, POLI, POLH, POLB, EHMT2, ABCB1, SIRT5, TDP1, RECQL, CHRM1
